Gene group: UDP-glucose glycoprotein glucosyltransferases (UGGT)
Species: Homo sapiens
Database: HGNC gene groups
Identifier: HGNC group 440
Parent terms: subgroup of Glycosyltransferases

Members (2):
- UGGT1 (UDP-glucose glycoprotein glucosyltransferase 1)
- UGGT2 (UDP-glucose glycoprotein glucosyltransferase 2)
